# Heart Hypoplasia MP:0002740

Organism: Mus musculus
Source: Enrichr library MGI Mammalian Phenotype Level 4 2024
Set type: genes associated with a phenotype
Resource: http://www.informatics.jax.org/

Genes (20):
- Mideas (mitotic deacetylase associated SANT domain protein)
- Wnk1 (WNK lysine deficient protein kinase 1)
- Nf1 (neurofibromin 1)
- Fgf9 (fibroblast growth factor 9)
- Commd9 (COMM domain containing 9)
- Fgf16 (fibroblast growth factor 16)
- Grk2 (G protein-coupled receptor kinase 2)
- Tbx20 (T-box 20)
- Cyp51 (cytochrome P450, family 51)
- Pofut1 (protein O-fucosyltransferase 1)
- Dnttip1 (deoxynucleotidyltransferase, terminal, interacting protein 1)
- Acvrl1 (activin A receptor, type II-like 1)
- Ncoa6 (nuclear receptor coactivator 6)
- Pierce1 (piercer of microtubule wall 1)
- Med1 (mediator complex subunit 1)
- Eloa (elongin A)
- Med24 (mediator complex subunit 24)
- Notch2 (notch 2)
- Itpa (inosine triphosphatase (nucleoside triphosphate pyrophosphatase))
- Bmp10 (bone morphogenetic protein 10)
